# PCBP1-AS1

Organism: Homo sapiens
Source: miEAA, NPInter mature

microRNAs (20):
hsa-miR-106a-3p hsa-miR-125a-3p hsa-miR-125b-5p hsa-miR-129-2-3p hsa-miR-129-5p hsa-miR-1306-3p hsa-miR-135b-5p hsa-miR-155-3p hsa-miR-184 hsa-miR-218-1-3p hsa-miR-296-3p hsa-miR-29a-5p hsa-miR-29b-2-5p hsa-miR-30b-3p hsa-miR-377-3p hsa-miR-381-3p hsa-miR-409-5p hsa-miR-4319 hsa-miR-493-5p hsa-miR-494-3p
